ZNF347 (zinc finger protein 347)
Homo sapiens, ChEA3 tissue library, osteoblast

Content: genes co-expressed with the factor in samples of this tissue

Co-expressed genes (300):
KCNB1, ZFP14, ZNF382, ZNF546, ETFBKMT, ZNF345, STK3, ZNF571, ZNF471, UBE2Q2P2, ZNF19, CAPS2, PDZD7, ZNF611, CCDC30, ABO, ZNF37A, ZDHHC15, CLN5, NLRC3, LILRB4, SLC24A2, ZNF431, ZNF527, TBC1D32,
AGO3, INMT, ZNF383, METTL8, TOGARAM2, TMPRSS4, ATXN3, TMC2, AK9, MACROD2, ZNF233, SLC47A2, ZNF585A, GTF2IRD2, ZNF891, POTEC, IGFL4, MYLK3, MDM4, ZNF396, ZNF445, ZNF660, ZNF429, DRC3, C4BPB,
OCLN, PRODH, SCAI, ADGRG2, ZNF280D, RAB3IP, ZBP1, ZNF844, APOL4, ZKSCAN3, USP8, CCDC122, NUBPL, EFCAB6, ZNF665, ZNF273, TPH2, FCRL5, RORC, PCBD2, PCSK6, FAM227A, ZNF26, NPAP1, KATNAL2,
CCDC180, STK33, ZNF568, CFAP69, ZNF483, EYS, GALR1, ZNF37BP, ITK, EPPIN, ZNF674, PRXL2C, BKGD, ZNF766, AKR1B15, CCDC125, RPAP2, PPP5D1P, ZNF529, TNS4, FBXO15, MTURN, ZNF268, KCTD19, SGK3,
ACSM3, NRDE2, SLC28A2, CA5B, ZNF791, NOPCHAP1, FAM228B, KIAA2012, FNTA, BAZ2B, BMPR1A, OLA1P3, IGSF6, IFT74, SLC38A6, CYP46A1, ACSM2A, KLRD1, TRAPPC3L, SLFN12L, GABPB2, ZNF670-ZNF695, CYP2B7P, FGF13, ZFP82,
ASB4, ADAMTSL3, MYCBPAP, RP11-437B10.1, ACSM2B, ATP9B, IQCF3, SPATA6L, RDH16, B4GALNT2, SLC22A25, CNKSR3, FAM47E, TCEANC, REL, DNAI4, CYB5R5, ABHD12B, NCMAP, ZNF70, MPV17L, ZNF426, FTO, CIBAR1, ARMC10,
HCAR1, RP11-111M22.2, ERVW-1, ZNF506, MYO15A, GTF2IRD2B, PURA, HTN1, CFAP107, PATE4, RP11-124L9.2, SMAD2, AC008072.1, CCDC169, DDR2, FCRL3, PTPN7, SYNJ2BP, ALOX12P2, RP11-169L17.3, ZNF283, NPFFR1, ZNF675, ASPA, LRRC57,
ZNF567, ANKRD36BP2, ZBTB25, CFTR, ANKLE1, FAM186A, CARINH, PDE6A, PROM1, MTO1, NMNAT1, HMGN2P46, BRWD3, LYPD5, UNC80, WTIP, GADL1, YBX1P7, CTCFL, KCNV1, CTD-2311M21.2, ZBTB8A, ZNF814, AL023806.1, TEX9,
ACOXL, RP11-749H20.3, SFT2D2, MRPS17P1, CYP4A11, PLEKHD1, SLC14A2, AMD1P4, ZNF385C, CCDC83, PTCHD4, CATSPERG, FMO5, HNRNPA1P54, RGR, CFAP221, ANXA13, SERPINA10, ZNF774, IRAK1BP1, TAC4, PPIL6, DNAJC19P6, C12orf76, ZNF765,
ITPRID1, LRTOMT, SULT1C5P, FRK, RP11-455G16.1, ICE2, DIPK2B, RP11-346C16.6, OR7D2, CD6, RHD, EFCAB12, ZNF713, SRGAP3, ECT2L, RAB21, NDUFB9P1, PLIN5, MYH7B, ZNF780A, RP3-449O17.1, RP11-719K4.7, RP11-526A4.1, NOX5, HLA-DQA1,
ZNF619, MAPT, ZNF554, FAM153B, ADH4, INTU, FYB2, RP11-726G1.1, RP11-1023L17.2, RP11-1023L17.1, MANSC1, ZNF333, NIBAN3, GSTO2, ZNF430, CSPG4P12, IYD, LYRM7, SLC3A1, PCARE, HYKK, ZNF264, ZNF493, HTRA4, IKZF3,
AL596220.1, METTL6, ADGRF1, WDPCP, CATSPER2, PKP4, YIPF4, PRDM7, SCIMP, DCUN1D1, PIK3C2G, SYT17, DCDC1, LPAL2, ZNF7, TYW5, KIR3DX1, AGO1, SCRN3, LRRC74B, AGBL1, GOLGA2P5, SLC25A45, RP11-1113L8.2, LY9
